Organism: Caenorhabditis elegans
Source: Gene Ontology annotations
Aspect: biological process
Evidence codes: IBA biological aspect of ancestor

Genes annotated directly (1):
- lin-45 (Raf homolog serine/threonine-protein kinase): involved in, IBA

GO term: ERK1 and ERK2 cascade
A MAPK cascade containing at least the ERK1 or ERK2 MAP kinases. It starts with the activation of a MAP3K, and the consecutive activation of a MPK2K and of ERK1 or ERK2. The cascade can also contain an additional tier: the upstream MAP4K. The kinases in each tier phosphorylate and activate the kinase in the downstream tier. The ERK1/ERK2 cascade is activated by mitogens, growth factors, G protein-coupled receptors, and results in cellular responses such as cell proliferation, cell differentiation and development.
Identifier: GO:0070371
Synonyms: ERK1 and ERK2 signaling pathway; ERK1 and ERK2 signalling pathway; ERK1/2 cascade; extracellular signal-regulated kinase 1/2 (ERK1/2) cascade; extracellular signal-regulated kinase 1/2 cascade
Parent terms: is a MAPK cascade
